Organism: Homo sapiens
Source: Harmonizome dataset GDSC Cell Line Gene Expression Profiles
Set type: cell line
Association: gene-cell line associations by differential expression of gene across cell lines
Measurement: gene expression by microarray

High expression (115):
EEA1, CLEC4E, PIK3C2A, ACO1, BICC1, APP, RBMS3, PARP3, TRAPPC2L, DLG1, CXCL6, NR3C2, KCNIP1, EXOC4, XPC, GDF5, ADAMTS5, PTGIS, SSPN, CASK, CEP290, ITGAV, PAK3, TGFB2, WNT2B,
PF4V1, CDKN1C, ATP8A2, SLC24A1, PALB2, CYTL1, MYH9, VCAM1, SEPTIN4, VPS50, GTF2E1, PLD1, RWDD2A, SEPTIN11, PGRMC2, UBE2H, CLDN16, SHPRH, SLC22A3, TRPC1, CCNI, ALDH1B1, BDH2, DRAM1, ZNF277,
FGF2, SCN5A, HAVCR1, ZMAT3, KLF15, DYSF, ZNF33B, TENM4, RCN1, PAWR, ACTR8, BBS1, MYLK, NTF3, CDKN2B, SSTR3, TM4SF4, ARAP2, ITFG1, INHBA, PTPN11, NFE2L3, ZNF702P, GLYR1, TPK1,
OR2B2, HHAT, RNF10, DOCK1, F2, SAA4, SH3BP4, ADCY9, UGT2B28, GLB1, NEK11, NEDD4, CTSO, PDZK1IP1, PDPN, SPON2, FGF18, PTPRM, FYCO1, CATR1, LIMK1, PJA2, PREX2, SSR3, GPR15,
ZMYM6, ETV6, P2RX4, SNX5, OGFRL1, DCBLD2, ENDOD1, NR2C1, GNS, UGCG, IL32, ATG7, PRDM5, UEVLD, CLSTN2

Low expression (325):
BUB1B, DTL, ELL3, CEP85, NCAPG, POLE2, SSBP3, BMX, CENPA, UBL4A, ASF1B, BMP6, MCM6, NDUFB11, DDX39A, LGALS4, CHAF1A, SPC25, ALMS1, PRC1, H2AC8, TOP3A, HYPK, SHCBP1, CCNF,
E2F8, ESPL1, BIRC5, CDKN3, L2HGDH, SDF2L1, IGHD, EMD, RRM2, TMEM87A, FANCI, RNF167, CORT, NUSAP1, LRRC41, TAF5, FBXW12, DCXR, PPIL2, CEP55, EXOSC5, CDC25A, TBCCD1, DLGAP5, OIP5,
SCAMP3, BRCA1, CCNB2, KIF4A, TMCO6, MCM4, MLX, ADRA1A, NDC80, POLR2I, TOP2A, SNRPA1, ACYP1, ORC6, SPAG5, SMG7, PCLAF, MAD2L1, CDC45, NCAPH, DSCC1, IL36RN, KIFC1, SNRPG, NAA10,
RAD51AP1, DLX4, TRIB2, KIF20A, USP18, BRD8, KIF2C, KIF11, ELOA, ASPM, HR, PAQR4, UBE2C, COL2A1, DNMT1, UQCRH, PRPSAP1, GINS3, H1-6, CDT1, MCM5, EXO1, CDC20, HIRIP3, TIMM50,
PBK, PTTG1, MCM10, BLM, XYLB, NEK2, PIN1P1, ARPC5L, TPX2, FGF23, TRAIP, CCNB1, MTERF4, YY1AP1, TTK, NMU, HSPA14, TRERF1, TK1, OR7E47P, RFC3, COX5A, CDC6, GSTCD, SUV39H2,
HSD17B1, WDR18, GINS2, TJAP1, PPP2R3B, CEP350, HAB1, H2AZ1, HMMR, ISG20L2, TECR, AURKB, GPSM2, E2F1, STIL, RAD23A, PLK4, CCNA2, PSMC3IP, GAS2, MAOA, CDCA8, RAB3A, CALML4, SCG2,
H4C2, ATP1B3, COX8A, ORC1, POP7, BCS1L, CNOT3, H2AC18, SERPINB13, TRIP13, SLC27A3, CENPU, REEP4, HS6ST1, GNG4, ZNF473, MDH2, SPAG11B, B4GALT3, GNAO1, DNAJC9, ERG, FAM53B, RCN3, ILKAP,
TRPM1, VRK1, RAD1, SNRPA, ARR3, SLC22A6, UBAP2L, CEACAM21, LRP8, ZNF442, AURKA, RPL39L, ZWINT, NCAPH2, PRR11, ZBTB35, TRPC3, PRRG2, ASPN, LRRC31, SCGB1A1, POLE, CKS1B, FLAD1, RFPL1,
FGF6, HTR7, GTSE1, DPM3, GP1BA, SNTA1, BRD2, RUSC1, NAA80, LTC4S, ZBTB48, FOXM1, MECP2, DMP1, PRLH, MTMR12, RACGAP1, FBXL6, FANCE, ASPSCR1, PCDH9, SOCS7, QTRT1, TRMT9B, MXD3,
DUT, LRRTM2, CCL7, MYO19, NAV1, GPR183, CD34, SPOCK2, NUCKS1, MAP3K6, RPL37A, NANS, AUP1, H1-5, NOL12, LNPEP, KAZALD1, COX7A2, SIVA1, NECTIN1, ASB6, FBP1, RAE1, N4BP3, RNASEH2A,
NDUFA6, SRSF3, NUDT1, NUDT15, DIP, KIF23, MAP3K3, CENPE, RABIF, FMO1, PMPCA, CNNM4, HAUS5, SPTB, XRCC2, PSMB4, MEA1, LRFN4, TUBG1, SOS1, CEP152, CCDC14, LILRA1, DBP, VAV3,
FBXO5, RPP21, RGS16, TAF11, PMCHL1, MREG, MYBL2, PPFIA3, CDC7, LSM2, MKI67, SH3GL2, CENPM, SRPX2, NUP85, STARD7, MSTO1, URB2, KRT9, ODF2, KCNJ5, GMNN, BUB1, MRPL2, NRAP,
ST6GALNAC2, FRAT1, IL24, NOC2L, USP1, SAP30L, UPF3B, CENPF, CDK5RAP2, ADAMTS12, RCAN3, XAF1, LSM4, TSHR, DEPDC1, SORD, ACOX2, NCDN, CYTIP, STX17, OPRPN, ARHGAP33, NPFF, CCT7, L1TD1

Gene list: U031
